# ZNF25 (zinc finger protein 25)

Organism: Homo sapiens
Source: ChEA3, GTEx co-expression library
Content: the 300 genes whose expression follows the factor's most closely across GTEx samples

Co-expressed genes (300):
TRIM23, PPP3CB, EID2B, MICU3, GPRASP3, NKIRAS1, CHIC1, BMERB1, MAPK9, WDR7, DNM1L, MOAP1, ICA1L, TTC7B, CAMTA1, AMIGO1, DYNC1I1, PJA2, LINC01963, ZC3H12B, UBE2V2, RPRD1A, PFN2, GPRASP2, PELI3,
PREPL, SMIM8, KLC1, MAGEE1, SOBP, NBEA, PWAR6, RAB9B, KIAA0408, CLASP2, RTN1, NAP1L2, SCAMP1, ANK2, BRMS1L, BOLA3-DT, NAP1L3, CALM1, CD99L2, RUSC2, GLRB, SLC45A1, RNF11, TRAPPC6B, NALCN,
CNRIP1, MAP1B, PPP1R3F, MTMR9, SYNJ1, GABRG2, MTMR7, AMPH, NLGN1, SNAP91, ADGRB3, POU6F1, EIF4A2, CLIP3, NAPB, GDAP1, RRAGB, HMGCLL1, SMIM13, SV2A, SCAMP2, PNMA8A, ANKRD46, NGRN, MAPT,
EPDR1, GNPDA2, RPS6KL1, GARNL3, APBB1, ATP9A, LIN52, KCNIP4, MYO5A, OLFM3, B4GALNT1, FAM66C, KRT222, APH1A, AAK1, HACE1, KIF1B, NUDCD3, INPP5F, MLLT11, PRKACB, DDHD2, ATL1, NAP1L5, ARHGEF9,
MAGEE2, KIFBP, SKP1, TERF2IP, FRRS1L, FAXC, PRNP, MATR3, SCN3A, GPRASP1, SLC4A10, RNPEP, LHFPL4, CTXN2, LINC00641, OTUD6B-AS1, C1orf216, INA, ZBTB41, SNAP25-AS1, BTBD8, FBXL17, YWHAG, AP4S1, CELF4,
CBX7, BEND6, MYT1L, SMIM17, GRIA2, POLR3F, MARK1, CNKSR2, CDS2, LMAN2, ZDHHC17, EID1, VAMP2, SVOP, NEXMIF, FBXL2, CDK14, OPCML, ANKRD34C, ORC4, KIF3A, DSTYK, RALYL, PABPC1L2A, UBE2QL1,
TMEM242, SYP, MAPRE3, WDR17, SCN2B, ATP6V0A1, PGM2L1, TNRC6C, FAM161B, B4GAT1, FAM241B, SYT1, STMN2, KIFAP3, SERINC1, GABRB2, PABPC1L2B, GABRA1, FZD3, CASD1, TMEM179B, ZNF510, TSPYL1, NRXN1, CCDC184,
ADD2, CHM, NMNAT2, PTBP1, ZNF540, NDRG3, DNM3, RAB6A, TSPYL4, KIF3C, ZFYVE9, TCEAL7, NDFIP1, GUCY1B1, TCEAL2, KLC2, RGS7BP, GDAP1L1, CRMP1, TSPYL3, H2AZ2, TCEAL6, SULT4A1, TRIM37, DLGAP1,
NOVA1, REEP2, LIFR-AS1, DNAJC6, RBFOX1, SYT11, RGS7, SLC7A14, HTR5A, ZCCHC18, SCAI, SYT13, TOGARAM1, ATP6V1G2, SGTB, LRRTM2, KCNA2, ACTL6B, ATP6V1E1, AASDHPPT, STXBP1, FAM217B, TMEM240, CNTN1, SERGEF,
SV2B, THAP10, TAGLN3, DENND5B, MAP9, LRRTM3, SCAMP5, VAMP8, RIPPLY2, NALF1, SNAP25, FAM168A, HNRNPF, LMBRD2, HCN1, GNG3, NSF, GDI1, SMIM18, ZNF568, SYT3, PPFIA2, SGIP1, IGIP, APRT,
CDH18, ATCAY, TERF2, USP11, ARHGAP44, ATP2B3, BBS7, SLC12A5, UNC13A, IQSEC2, TMEM59L, F11R, ZFP1, SH3GL2, ERC2, TMEM35A, YWHAH, RNF41, ZNF217, SLC6A17, NECAP1, RUFY2, ACTR6, CDH10, ISCA1,
KCTD8, CADM2, PAK5, ARL3, PNMA2, ABI2, CNTNAP1, UBQLN2, C14orf132, APBA1, SEPTIN3, HECW1, GPALPP1, CLVS1, HPCAL4, LINC02693, SNHG33, TRAPPC13, RBSN, R3HDM1, SPRYD3, CSRNP3, SCRN1, GDPD1, MAGI2
